# male germ-line stem cell population maintenance (GO:0036098)

Organism: Drosophila melanogaster
Source: FlyEnrichr library GO Biological Process 2018
Set type: genes annotated to a Gene Ontology biological process

Genes (15):
ball, bel, CG46339, chic, dom, dpp, His2Av, Inx2, Kdm5, nclb, Nup98-96, shv, stet, upd1, zpg
